GO term: propionyl-CoA carboxylase activity
Species: Sus scrofa
Database: Gene Ontology annotations
Description: Catalysis of the reaction: ATP + propanoyl-CoA + HCO3- = ADP + phosphate + (S)-methylmalonyl-CoA.
Identifier: GO:0004658
Parent terms: is a CoA carboxylase activity
Aspect: molecular function
Evidence codes: IBA biological aspect of ancestor; IDA direct assay; IEA electronic annotation

Genes annotated directly (2):
- PCCA (propionyl-CoA carboxylase subunit alpha): enables, IDA PMID:13752080; IEA; IBA
- PCCB (propionyl-CoA carboxylase subunit beta): enables, IDA PMID:13752080; IEA
